# ZNF350 (zinc finger protein 350)

Organism: Homo sapiens
Source: ChEA3 tissue library, innate immunity
Content: genes co-expressed with the factor in samples of this tissue

Co-expressed genes (300):
SP100, ZNF230, ALKBH1, ZNF615, TRAPPC2B, PTPN2, ZNF267, PATL2, UBOX5, COQ10B, ZNF701, ZNF879, UIMC1, RP11-65E22.2, RAMACL, VRK2, MAD2L1BP, MED4, TRIM38, ANKRD49, ACOT9, FRMD8, HSPBAP1, CASP4, BCL10,
ZNF200, PRXL2C, VRK3, LINS1, TMEM60, ING3, ABT1, HLA-E, IRF2, USP15, BABAM2, FKRP, AZGP1, FBXL12, RPL7P6, BRF2, HBP1, AD000671.6, PPP4R1L, TRAF2, CASTOR1, ZNF44, MTERF3, ANAPC10, KIN,
ZNF274, ZNF222, TMEM18, SRP19, CCDC200, ERP44, RNF114, TINF2, ZCCHC10, SNX29P2, CXCR5, ABI1, ALG2, PHF11, TANK, UBE2L6, FICD, MYNN, SP110, ZNF600, ANKRD7, CYP20A1, C6orf47, PPP3CC, RHOH,
MISP, PIGH, ZNF277, ARIH2OS, PLSCR1, LLPH, MED17, CYP21A2, CASP1, XAF1, INTS12, TRMO, TFIP11, ZNF410, ZNF394, UBE2D3, TRPT1, DCP1A, DNAAF6, PYM1, MED21, RTCB, RAMAC, SAT1, OSER1,
AAR2, C8orf76, FGGY, SP140L, TMEM126B, CH17-472G23.2, DHX8, NMI, RIPK3, FHIT, IRF1, SQOR, DYNLT1, AC009237.8, TBK1, PSMD9, IRF9, PIGP, KDM6A, GS1-114I9.3, DNAJC15, RBM22, TNFAIP8, CWC25, NAPA,
C18ORF21, ZBED8L, DNAJB12, TMEM140, DTX3L, MTRF1L, NRL, CTC-559E9.6, TRIM26, HUS1, LCMT1, TAF9, BLOC1S3, RFFL, B2M, ERO1B, BTN2A3P, PCGF5, GMEB2, ZG16, TRIM11, NSMCE2, WDR83, IL12RB1, GTF2B,
C14orf93, ZNFX1, POMZP3, SLC9A8, AC002398.9, FBXO6, PDCD10, CCT6A3P, STAT4, TAPBPL, PEF1, SAP30BP, THG1L, HEATR9, CCDC28A, ANXA7, NFE2L2, RNF4, MED19, RNF185, ZNF526, RP11-286N22.8, GS1-124K5.12, TSG101, RPL7P9,
UFD1, CFLAR, BCAS3, APLF, PLGRKT, TMEM179B, NUP62, MX2, MYO18A, RBM7, PFDN1, DNPEP, FASTKD4, ARHGAP15, PSMA3, CYREN, ADPGK, RUBCNL, PSMA6, VTI1A, NGDN, CARD16, SMPD2, AFG2B, RBM48,
RBCK1, CMAHP, VMA12, SWT1, PTGER2, CC2D1B, ZNF80, RP11-536C10.12, MEFV, GSDMD, SAMSN1, URGCP, CLK4, KLKP1, ELK1, C3orf38, ATF7IP2, MCOLN2, CPLX4, MRPL10, WASHC3, TRIM34, RP11-705C15.2, NAT1, ORMDL2,
SLC25A34, MTMR14, WBP4, TEC, TTC4, ELL, TEPSIN, CYTH1, SHFL, CASP10, GNG5, SERTAD3, WDR25, REC8, CCT6A2P, DSTNP2, TMEM50A, CYRIA, CYLD, ZNF880, MITD1, BLVRA, TRAPPC4, KIF19, POLR3C,
CCDC174, MED10, TRIM22, SRGN, ZNF140, SFR1, CCNC, NDUFA9, GORAB, LGALS9DP, NBPF2P, TRIP4, RHBDF2, SH3GL1P1, RP4-756H11.5, C8orf44, STX17, AC006978.6, PSMA4, STK17A, DDX39A, INPP1, LAP3, IFI44, CECR7,
ZNF300P1, SGF29, GBP2, UBA52P6, CTC-308K20.3, SEMA4D, EIF4BP5, CTNNBL1, ERVK3-1, RAB4B, CHKB, SMIM3, SNRNP35, NFKBIA, TDRD7, ZNF223, AL022578.1, AC026248.1, MAX, PLEKHF2, IL4R, LRRFIP2, NRBF2, RP11-48B14.1, HMGN2P20
